GO term: transcription export complex
Species: Xenopus tropicalis
Database: Gene Ontology annotations
Description: The transcription export (TREX) complex couples transcription elongation by RNA polymerase II to mRNA export. The complex associates with the polymerase and travels with it along the length of the transcribed gene. TREX is composed of the THO transcription elongation complex as well as other proteins that couple THO to mRNA export proteins. The TREX complex is known to be found in a wide range of eukaryotes, including S. cerevisiae and metazoans.
Identifier: GO:0000346
Synonyms: TREX complex
Parent terms: is a nuclear protein-containing complex
Child terms with annotated genes: THO complex part of transcription export complex (5)
Aspect: cellular component
Evidence codes: IBA biological aspect of ancestor

Genes annotated directly (1):
- thoc6 (THO complex 6): part of, IBA

Further genes annotated to more specific terms (5):
thoc1, thoc2, thoc3, thoc5, thoc7
